Organism: Homo sapiens
Source: Probes & Drugs

Targets (9):
- ABL1 (ABL proto-oncogene 1, non-receptor tyrosine kinase): biochemical pActivity 6.33
- AURKA (aurora kinase A): biochemical pActivity 5.7
- AURKB (aurora kinase B): biochemical pActivity 6.93
- FGR (FGR proto-oncogene, Src family tyrosine kinase): biochemical pActivity 6.4
- KDR (kinase insert domain receptor): biochemical pActivity 9.22
- LCK (LCK proto-oncogene, Src family tyrosine kinase): biochemical pActivity 6.48
- LYN (LYN proto-oncogene, Src family tyrosine kinase): biochemical pActivity 7.57
- MET (MET proto-oncogene, receptor tyrosine kinase): biochemical pActivity 4.7
- TEK (TEK receptor tyrosine kinase): biochemical pActivity 4.6

Compound: PD005394
